# aspartate catabolic process (GO:0006533)

Organism: Mus musculus
Source: miEAA, GO Annotations indirect mature

microRNAs (4):
- mmu-miR-339-5p
- mmu-miR-340-5p
- mmu-miR-3473c
- mmu-miR-653-5p
